regulation of copper ion transmembrane transport
Sus scrofa, Gene Ontology annotations

Any process that modulates the frequency, rate or extent of copper ion transmembrane transport.

Identifier: GO:1902311
Synonyms: regulation of copper cation transmembrane transport; regulation of copper ion membrane transport
Parent terms: is a regulation of metal ion transport; is a regulation of monoatomic cation transmembrane transport
Regulates: regulates copper ion transmembrane transport
Aspect: biological process
Evidence codes: IBA biological aspect of ancestor

Genes annotated directly (1):
- SLC31A2 (solute carrier family 31 member 2): involved in, IBA
